# stereocilium bundle (GO:0032421)

Organism: Homo sapiens
Source: miEAA, GO Annotations indirect mature

microRNAs (21):
hsa-miR-23b-3p, hsa-miR-124-3p, hsa-miR-203a-5p, hsa-miR-130a-5p, hsa-miR-5011-5p, hsa-miR-98-5p, hsa-miR-155-5p, hsa-miR-335-5p, hsa-miR-4659a-3p, hsa-miR-412-3p, hsa-miR-6837-3p, hsa-miR-6754-3p, hsa-miR-23c, hsa-miR-21-5p, hsa-miR-23a-3p, hsa-miR-3924, hsa-miR-6875-3p, hsa-miR-190a-3p, hsa-miR-34a-5p, hsa-miR-4659b-3p, hsa-miR-1277-5p
